Arntl
Mus musculus, miEAA, TransmiR Transcription factors precursor

microRNAs (201):
mmu-mir-101b, mmu-mir-101c, mmu-mir-103-1, mmu-mir-106b, mmu-mir-107, mmu-mir-1190, mmu-mir-1191b, mmu-mir-1192, mmu-mir-12180, mmu-mir-12181, mmu-mir-12186, mmu-mir-12188, mmu-mir-12192, mmu-mir-12193, mmu-mir-12196, mmu-mir-12198, mmu-mir-1249, mmu-mir-1291, mmu-mir-139, mmu-mir-148a, mmu-mir-15a, mmu-mir-16-1, mmu-mir-17, mmu-mir-1843a, mmu-mir-185,
mmu-mir-186, mmu-mir-1894, mmu-mir-18a, mmu-mir-1900, mmu-mir-1903, mmu-mir-1927, mmu-mir-1932, mmu-mir-1933, mmu-mir-1938, mmu-mir-1946b, mmu-mir-1947, mmu-mir-1949, mmu-mir-1967, mmu-mir-1970b, mmu-mir-1970c, mmu-mir-1981, mmu-mir-19a, mmu-mir-19b-1, mmu-mir-203, mmu-mir-203b, mmu-mir-20a, mmu-mir-210, mmu-mir-211, mmu-mir-22, mmu-mir-23b,
mmu-mir-24-1, mmu-mir-25, mmu-mir-27b, mmu-mir-2861, mmu-mir-28a, mmu-mir-29b-2, mmu-mir-29c, mmu-mir-3057, mmu-mir-3069, mmu-mir-3073a, mmu-mir-3073b, mmu-mir-3077, mmu-mir-3083b, mmu-mir-3084-1, mmu-mir-3084-2, mmu-mir-3089, mmu-mir-3094, mmu-mir-3105, mmu-mir-3108, mmu-mir-3112, mmu-mir-320, mmu-mir-324, mmu-mir-33, mmu-mir-339, mmu-mir-340,
mmu-mir-345, mmu-mir-3473d, mmu-mir-3473e, mmu-mir-3535, mmu-mir-3569, mmu-mir-375, mmu-mir-378a, mmu-mir-3960, mmu-mir-3968, mmu-mir-455, mmu-mir-491, mmu-mir-5046, mmu-mir-5100, mmu-mir-5113, mmu-mir-5121, mmu-mir-5125, mmu-mir-5135, mmu-mir-5136, mmu-mir-5618, mmu-mir-5619, mmu-mir-5620, mmu-mir-5627, mmu-mir-6236, mmu-mir-6369, mmu-mir-6371,
mmu-mir-6374, mmu-mir-6397, mmu-mir-6407, mmu-mir-6539, mmu-mir-664, mmu-mir-6715, mmu-mir-6769b, mmu-mir-681, mmu-mir-687, mmu-mir-6897, mmu-mir-6904, mmu-mir-6908, mmu-mir-6909, mmu-mir-6910, mmu-mir-6911, mmu-mir-6912, mmu-mir-6916, mmu-mir-6920, mmu-mir-6921, mmu-mir-6922, mmu-mir-6930, mmu-mir-6931, mmu-mir-6934, mmu-mir-6937, mmu-mir-6947,
mmu-mir-6950, mmu-mir-6951, mmu-mir-6953, mmu-mir-6956, mmu-mir-6962, mmu-mir-6967-1, mmu-mir-6967-2, mmu-mir-6968, mmu-mir-6970, mmu-mir-6971, mmu-mir-6972, mmu-mir-6975, mmu-mir-6977, mmu-mir-6979, mmu-mir-6990, mmu-mir-7001, mmu-mir-7012, mmu-mir-7015, mmu-mir-7019, mmu-mir-702, mmu-mir-7021, mmu-mir-7026, mmu-mir-7031, mmu-mir-7032, mmu-mir-7035,
mmu-mir-7038, mmu-mir-704, mmu-mir-7041, mmu-mir-7042, mmu-mir-7043, mmu-mir-7048, mmu-mir-7051, mmu-mir-7052, mmu-mir-7054, mmu-mir-7059, mmu-mir-7063, mmu-mir-7065, mmu-mir-7068, mmu-mir-7071, mmu-mir-7072, mmu-mir-7082, mmu-mir-7085, mmu-mir-7088, mmu-mir-7089, mmu-mir-709, mmu-mir-7092, mmu-mir-7115, mmu-mir-7118, mmu-mir-719, mmu-mir-7212,
mmu-mir-7219, mmu-mir-7240, mmu-mir-744, mmu-mir-760, mmu-mir-7650, mmu-mir-7652, mmu-mir-7653, mmu-mir-7658, mmu-mir-7664, mmu-mir-7669, mmu-mir-7671, mmu-mir-7687, mmu-mir-7a-1, mmu-mir-802, mmu-mir-8093, mmu-mir-8094, mmu-mir-8099-1, mmu-mir-8102, mmu-mir-8107, mmu-mir-8112, mmu-mir-8114, mmu-mir-8115, mmu-mir-8120, mmu-mir-877, mmu-mir-92a-1,
mmu-mir-93
